GO term: vesicle docking activity
Species: Rattus norvegicus
Database: Gene Ontology annotations
Description: The binding activity of a protein that directly mediates the stable attachment of a transport vesicle to a target membrane, bringing the two membranes into close apposition.
Identifier: GO:0160321
Parent terms: is a membrane-membrane adaptor activity
Aspect: molecular function
Evidence codes: IEA electronic annotation; IMP mutant phenotype; ISO sequence orthology; ISS sequence or structural similarity

Genes annotated directly (4):
- Nrxn1 (neurexin 1): enables, IMP PMID:22235116
- Stx1b (syntaxin 1B): enables, ISS (occurs in chromaffin cell); ISS (occurs in hippocampal neuron); ISO
- Stxbp1 (syntaxin binding protein 1): enables, ISS (occurs in chromaffin cell); ISO
- Ykt6 (YKT6 vesicular SNARE protein): enables, IEA; ISO; ISS PMID:9211930

Genes annotated directly: enables, ISO (4):
- Syde1 (synapse defective Rho GTPase activating protein 1)
- Tprg1l (tumor protein p63 regulated 1-like)
- Unc13a (unc-13 homolog A)
- Unc13b (unc-13 homolog B)

Shown not to apply (2):
- Unc13a : enables, ISO
- Unc13b : enables, ISO
